Organism: Homo sapiens
Source: miEAA, miRWalk GO mature

microRNAs (41):
- hsa-let-7f-5p
- hsa-miR-100-5p
- hsa-miR-101-3p
- hsa-miR-10a-5p
- hsa-miR-1229-3p
- hsa-miR-125a-5p
- hsa-miR-125b-5p
- hsa-miR-1301-3p
- hsa-miR-149-5p
- hsa-miR-151a-5p
- hsa-miR-16-5p
- hsa-miR-17-5p
- hsa-miR-182-5p
- hsa-miR-18a-3p
- hsa-miR-192-5p
- hsa-miR-193b-3p
- hsa-miR-215-5p
- hsa-miR-23a-3p
- hsa-miR-23b-3p
- hsa-miR-24-3p
- hsa-miR-26a-5p
- hsa-miR-30b-5p
- hsa-miR-30e-5p
- hsa-miR-3181
- hsa-miR-320a-3p
- hsa-miR-320b
- hsa-miR-324-3p
- hsa-miR-324-5p
- hsa-miR-331-3p
- hsa-miR-339-3p
- hsa-miR-423-5p
- hsa-miR-484
- hsa-miR-615-3p
- hsa-miR-629-3p
- hsa-miR-652-3p
- hsa-miR-744-5p
- hsa-miR-877-3p
- hsa-miR-877-5p
- hsa-miR-92a-3p
- hsa-miR-93-5p
- hsa-miR-99a-5p

microRNA set: GO0042776 mitochondrial atp synthesis coupled proton transport
